Organism: Xenopus tropicalis
Source: Alliance of Genome Resources disease annotations
Evidence codes: IEA electronic annotation

Associated genes (1):
- idh2 (isocitrate dehydrogenase 2 (NADP+), mitochondrial): implicated via orthology, IEA based on Idh2 (Mmu)

Further genes annotated to more specific terms (171):
ace, ace2, acp5, agtr1, agtr2, alpi, alpi.2, alpl, amer1, ankh, anxa11, ar, atp6v0a1, atp6v0a2, atp6v0a4, atp6v1h, axin1, banf1, banf2, bax, bcl2, bglap, bmp15, bmp2, ca2,
calcr, ccn2, cftr, ciita, clcn3, clcn4, clcn5, clcn7, col1a1, col1a2, copb2, csf1r, ctsk, cxcl8a.2, cxcl8b.2, cxcr4, cyp17a1, cyp19a1, cyp27b1, cyp2r1, cyp3a4, egf, eln1, esr1, esr2,
ext1, ext2, extl3, fam20c, fgf2, fgf23, fgf23.2, fgfr2, foxl1, gc, gh2, ghr, gja1, golm1, gpr50, gsr, hif1a, hnrnpa1, hnrnpa2b1, hnrnpa3, hnrnpab, hnrnpd, id4, ifnl3, ifnl3.4,
igf1, igf1r, igf2, ikbkg, il10, il1b, il6, inpp5d, irs1, irs2, itgav, lama5, lemd3, lep, lepr, lmna, LOC100329164, LOC100490385, LOC101730710, LOC101734074, LOC101734387, LOC101734966, LOC105946938, LOC116408818, lrp4,
lrp5, lrp6, lrrk1, ly6g6e, mafb, map2k1, mapk14, mas1, mas1l, mhc1-uba13.2, mhc1-uba13.5, mhc1-uba14, mhc1-uba16.4, mhc1-uba2, mhc1-uea, mitf, mmp14, mmp2, mmp9.2, msi1, msi2, myc, nfatc1, nherf1, nherf2,
nherf4, notch2, nrip1, optn, ostm1, pcna, pdlim4, pdzk1, pfn1, phex, plekhm1, pls3, polr3b, pparg, psmc5, ptger4, pth1r, ptk2b, ptpn11, runx2, sh3bp2, sirt1, slc10a7, slc29a1, slc34a3,
slc39a14, slc4a2, slc6a14, slc6a14.2, snx10, sod2, sqstm1, tbce, tcirg1, tgfb1, tgfb2, tmem53, tnf, tnfrsf11a, tnfrsf11b, tnfsf11, vcp, vdr, vtn, XB986811, znf687

Disease: bone remodeling disease
A bone disease that results in formation or resorption abnormalities located in bone.
Identifier: DOID:0080005
Parent terms: is a bone disease
Child terms with annotated genes: kyphomelic dysplasia (1); bone resorption disease (106); osteomalacia (3); rickets (15); hyperostosis (32); osteosclerosis (41); Bent Bone Dysplasia Syndrome (2)
